Organism: Homo sapiens
Source: Alliance of Genome Resources disease annotations
Evidence codes: IAGP association of genotype and phenotype

Associated genes (1):
- DHX9 (DExH-box helicase 9): implicated, IAGP

Disease: autosomal dominant intellectual developmental disorder 75
An autosomal dominant intellectual developmental disorder that has material basis in heterozygous mutation in the DHX9 gene on chromosome 1q25.
Identifier: DOID:0061048
Synonyms: DHX9-RELATED DISORDER; MRD75
Parent terms: is a autosomal dominant intellectual developmental disorder
